PD182190
Homo sapiens, Probes & Drugs

Targets (12):
- CA1 (carbonic anhydrase 1): biochemical pActivity 4.33
- CA12 (carbonic anhydrase 12): biochemical pActivity 7.96
- CA5B (carbonic anhydrase 5B): biochemical pActivity 5.46
- CA5A (carbonic anhydrase 5A): biochemical pActivity 5.11
- CA15: biochemical pActivity 5.02
- CA14 (carbonic anhydrase 14): biochemical pActivity 5.84
- CA4 (carbonic anhydrase 4): biochemical pActivity 5.3
- CA9 (carbonic anhydrase 9): biochemical pActivity 6.52
- CA7 (carbonic anhydrase 7): biochemical pActivity 7.05
- CYNT: biochemical pActivity 6.49
- CA6 (carbonic anhydrase 6): biochemical pActivity 5.89
- CA2 (carbonic anhydrase 2): biochemical pActivity 6.52
